Organism: Mus musculus
Source: Gene Ontology annotations
Aspect: biological process
Evidence codes: IMP mutant phenotype; TAS traceable author statement

Genes annotated directly (4):
- Ccr7 (C-C motif chemokine receptor 7): involved in, TAS PMID:18379575
- Fut4 (fucosyltransferase 4): involved in, IMP PMID:11485743
- Fut7 (fucosyltransferase 7): involved in, IMP PMID:11485743
- Wnk1 (WNK lysine deficient protein kinase 1): involved in, IMP (occurs in T cell) PMID:27400149

GO term: lymphocyte migration into lymph node
The movement of a lymphocyte within the lymphatic system into a lymph node, and its subsequent positioning within defined functional compartments such as sites of cell activation by antigen.
Identifier: GO:0097022
Synonyms: lymphocyte homing
Parent terms: is a lymphocyte migration into lymphoid organs
